Organism: Xenopus laevis
Source: Alliance of Genome Resources disease annotations
Evidence codes: IEA electronic annotation

Associated genes (2):
- whrn.L (whirlin L homeolog): implicated via orthology, IEA based on WHRN (Hsa)
- whrn.S (whirlin S homeolog): implicated via orthology, IEA based on WHRN (Hsa)

Disease: autosomal recessive nonsyndromic deafness 31
An autosomal recessive nonsyndromic deafness that is characterized by prelingual onset and has material basis in mutation in the WHRN gene on chromosome 9q32.
Identifier: DOID:0110490
Synonyms: autosomal recessive deafness 31; AUTOSOMAL RECESSIVE NONSYNDROMIC HEARING LOSS 31; DFNB31; Whirler, Mouse, Homolog Of; WHRN-RELATED DISORDERS
Parent terms: is a autosomal recessive nonsyndromic deafness
